Organism: Homo sapiens
Source: Harmonizome dataset DepMap CRISPR Gene Dependency
Set type: cell line
Association: gene-cell line associations by sensitivity of cell line to gene knockdown
Measurement: relative cell proliferation

Genes (353):
NSUN7, DCUN1D3, C1QTNF3, TNFAIP3, YIPF7, RAMP1, IRF5, FZD10, MYO5B, CMKLR2, TRABD, MRTFB, COLEC11, OLFML2A, C3orf62, BASP1, DEFA4, CPN2, SHF, EPS8, SLC35H1, TFE3, PLEKHG1, CEP120, RTKN,
AP5Z1, ADCY9, FNDC10, USP48, CTRL, NHLRC4, ADM5, PECR, PRRT4, CSRNP1, NFATC4, CBLN3, HIGD1A, ADIPOQ, CAMK1, CTSH, SLC45A2, KRTAP10-8, ZFAND2A, PPP1R12B, EIF2AK4, UTS2, KLK14, SPATA32, PGAP4,
PPFIA1, H3C6, RPS6KL1, C1orf226, UCHL1, IQCF6, ADGRB2, SPEN, DCAF12L2, RPS6KA6, IDUA, RBBP8NL, TP53TG5, GID8, YTHDF1, DDX60, SGTB, SPARC, EPN3, OR6C75, MDK, MEX3C, FRS2, ABCA8, IHO1,
LIMS2, EXT2, TPD52L3, LDB3, C6, C4orf46, SMR3A, OR1F1, NAT14, MMP21, MZB1, KLF13, WFDC6, FAM153A, CCL18, MOAP1, REXO1, FUOM, CLDN20, OR2L3, COL8A1, ODAD1, MAP2K7, OR2A2, CABP2,
CRK, TXNDC17, KLHL34, RBP7, SPP2, CPEB3, H2BC14, OR7D2, NMUR2, RORB, INSYN2A, TRPM1, RBM15B, KDM4A, KRTAP21-2, OR2A25, ATRNL1, PGAM4, NOX3, ZNF575, RGS17, ACTRT2, KLHDC9, UBB, VEGFD,
NMB, GALNT6, CELA2A, DSTN, ADAMTS6, SCRIB, HSD11B1L, RIMS2, FGF18, SKAP1, ZNF621, CACNA2D3, TM7SF3, SREK1IP1, RASL10B, DMKN, TRAPPC2L, LY75, TAFA3, SPOP, SEMA4D, HOXD1, GATA6, LTB4R2, STARD13,
ZNF468, GDAP1L1, TNFRSF25, COQ9, NIPSNAP3A, LMNB2, LZTS1, REG4, SYNGR3, KLK9, RNF207, MTFR1, DCTN1, MGST1, VGLL4, MESP1, TMEM116, RHCE, C1QTNF8, ZSWIM8, DMRTB1, FAM167A, CFP, FGFR1, SMCO2,
LAMA5, PSME1, PLA2G4B, NME4, MPND, ASXL3, PHF3, SLC34A1, C1orf52, ENTPD8, TAAR5, TNFRSF11B, GABRA3, PLCD4, CX3CR1, RGS8, ABCC4, GSTZ1, FGF21, DOP1A, CYP11A1, TSC22D1, FCGR3B, KIR3DL2, CLIC6,
IRGQ, CASTOR2, LZTS2, CCNB3, TPBGL, BMP8B, MAGI2, FXYD3, DNAJC19, PGPEP1, TRIM25, MTHFSD, CD63, FOXL2, SATL1, RALGPS2, SPR, KIAA0513, HLF, PLEKHG3, NMNAT3, B9D1, PCP2, GXYLT2, MTAP,
BCL9, CXCL6, BMPR1A, LAGE3, TMEM170B, FEZ2, TENT5B, BSDC1, NKAPD1, ELFN2, CHAD, PCYOX1, LMNA, PTGER1, SLC22A14, C5orf34, POTEF, MARCHF11, C1QTNF4, CLDN12, PTHLH, CSDE1, MAGEA12, PDZRN3, HTR1B,
HDAC11, CYP1B1, ELMO2, GPR20, ADIPOR2, CAMKV, ZFP42, LGALS1, MACROH2A2, ZNF416, PRRT3, KRT72, EFR3B, KHDC1, CMSS1, PLK3, CFAP299, COX7A1, TAF9B, ZNF577, PRKCA, TF, CYP8B1, LCE1B, RD3,
CRYBA2, SYCP2L, USP40, FAM241A, GJD3, MSANTD3, FMOD, RDH5, B3GALT6, MAGEC3, NEURL4, YBX2, GRHPR, PARVG, ZNF233, TRIM7, OMG, KCNQ1, TCTA, OR2D3, FAAH, PILRA, SLC39A14, CCIN, RHBDL2,
SPATC1, GSC, EME2, HEATR3, RANBP3, SFTPD, BRAP, NKAIN1, SLC30A7, PRR4, TMEM234, HOXB1, KCNA7, FGF1, ZNF764, LHX8, OBSL1, TIMP2, MEMO1, FNDC8, OR51S1, NGLY1, MYCBPAP, SDC3, IL2RB,
FJX1, GUCA1B, DESI2, C12orf56, BEX4, MYL4, METTL18, UGT1A9, MSMP, COPRS, NPTX1, ARL4C, ATMIN, FERMT3, ZW10, CXCL1, GPRC5D, ASNS, TCHP, ZBTB1, SLC2A3, TRH, DAPK1, CACNA1F, KCTD17,
FANK1, CPQ, TRPV2

Set: JL1
cell line derived from pleura (Cancer Cell Line Encyclopedia)
Link: https://depmap.org/portal/cell_line/ACH-000645
